Disease: familial temporal lobe epilepsy 1
Species: Homo sapiens
Database: Alliance of Genome Resources disease annotations
Description: A temporal lobe epilepsy characterized by autosomal dominant inheritance of partial seizures originating from the temporal lobe that are often accompanied by auditory symptoms and that has material basis in heterozygous mutation in the LGI1 gene on chromosome 10q24.
Identifier: DOID:0060748
Synonyms: ADLTE; ADPEAF; AUTOSOMAL DOMINANT EPILEPSY WITH AUDITORY FEATURES; Autosomal Dominant Lateral Temporal Lobe Epilepsy; Autosomal dominant partial epilepsy with auditory features; ETL1
Parent terms: is a autosomal dominant disease; is a temporal lobe epilepsy; is a sleep disorder
Evidence codes: IAGP association of genotype and phenotype; IEA electronic annotation

Associated genes (1):
- LGI1 (leucine rich glioma inactivated 1): implicated, IAGP | implicated via orthology, IEA based on Lgi1 (Mmu)
